Gene list: TICLOPIDINE
Species: Homo sapiens
Database: Harmonizome dataset DGIdb Drug Targets 2026
Description: A thienopyridine that has formula C14H14ClNS. (Chemical Entities of Biological Interest Ontology, CHEBI_9588)
Link: https://dgidb.org/results?searchType=drug&searchTerms=TICLOPIDINE
Set type: drug
Association: protein-drug associations by data aggregation and curation
Measurement: association by data aggregation

Genes (13):
HLA-C P2RY12 HLA-DQB1 HLA-A PTAFR HLA-B HLA-DRB1 CYP2B6 CYP2C9 CYP1A2 CYP2D6 CYP3A4 CYP2C19
